Ino80 complex
Nakaseomyces glabratus CBS 138, Gene Ontology annotations

A multisubunit protein complex that contains the Ino80p ATPase; exhibits chromatin remodeling activity.

Identifier: GO:0031011
Synonyms: INO80 chromatin remodeling complex
Parent terms: is a INO80-type complex; part of nuclear chromosome
Aspect: cellular component
Evidence codes: IEA electronic annotation

Genes annotated directly: part of, IEA (4):
CAGL0M03201g, ANC1, CAGL0J04180g, HTZ1
